# aldosterone secretion

Organism: Rattus norvegicus
Source: Gene Ontology annotations
Aspect: biological process
Evidence codes: IEA electronic annotation; ISO sequence orthology

The regulated release of aldosterone into the circulatory system. Aldosterone is a pregnane-based steroid hormone produced by the outer-section (zona glomerulosa) of the adrenal cortex in the adrenal gland, and acts on the distal tubules and collecting ducts of the kidney to cause the conservation of sodium, secretion of potassium, increased water retention, and increased blood pressure. The overall effect of aldosterone is to increase reabsorption of ions and water in the kidney.

Genes annotated directly (4):
- Abcb1a (ATP binding cassette subfamily B member 1A): acts upstream of or within, ISO
- Abcb1b (ATP-binding cassette, sub-family B member 1B): acts upstream of or within, ISO
- Agt (angiotensinogen): acts upstream of or within, ISO | involved in, ISO
- Wnk4 (WNK lysine deficient protein kinase 4): involved in, IEA; ISO

Identifier: GO:0035932
Parent terms: is a organic hydroxy compound transport; is a mineralocorticoid secretion
